PMC4694849 F4
Homo sapiens, Enrichr library PFOCR Pathways 2023

Study: PMC4694849
Set type: genes read from a pathway figure of a published paper
Resource: https://pfocr.wikipathways.org/

Genes (9):
ECM1, MTOR, PIK3CA, PIK3CD, PRKCB, PTEN, RHEB, TSC1, TSC2
